myopia
Rattus norvegicus, Rat Genome Database disease ontology annotations

A refractive error characterized by the inability to see farther objects clearly.

Identifier: DOID:11830
Synonyms: myopias; near-sightedness; nearsightedness; near vision; short-sightedness
Parent terms: is a refractive error
Child terms with annotated genes: congenital stationary night blindness (27); joint laxity, short stature, and myopia (1); Donnai-Barrow syndrome (1); multiple epiphyseal dysplasia with myopia and deafness (1); Cohen syndrome (2); degenerative myopia (2); Myopia 25, Autosomal Dominant (5); Myopia 27 (1); Myopia 23, Autosomal Recessive (1); High Myopia (97); Myopia 22, Autosomal Dominant (1); Myopia 21, Autosomal Dominant (1); Myopia 28 (1); Myopia 2 (1); Hamamy Syndrome (1); MASS Syndrome (2); Myopia 24, Autosomal Dominant (1); Myopia 26, X-Linked, Female-Limited (1)
Evidence codes: ISO sequence orthology; ISS sequence or structural similarity

Genes annotated directly (390):
- Myh11: ISO from ClinVar PMID:25741868
- Rbbp8: ISO from ClinVar PMID:28492532
- Chit1: ISO from ClinVar PMID:25741868
- Psmg2: ISO from ClinVar PMID:28492532
- Pik3ca: ISO from ClinVar PMID:22209294
- Mfn2: ISO from ClinVar PMID:25741868
- Rac3: ISO from ClinVar PMID:25741868
- Dok7 (docking protein 7): ISO from ClinVar PMID:16917026
- Rfx7: ISO from ClinVar PMID:25741868
- Msh6 (mutS homolog 6): ISO from ClinVar PMID:25741868
- Lig4: ISO from ClinVar PMID:28492532
- Hgf: ISO PMID:16723436 | susceptibility, ISO PMID:19471602
- Tubb5: ISO from ClinVar PMID:25741868
- Mef2c (myocyte enhancer factor 2C): ISO from ClinVar PMID:25741868
- Gjb2: ISO from ClinVar PMID:10376574
- Stk11: ISO from ClinVar PMID:24033266
- Spop: ISO from ClinVar PMID:25741868
- Dip2c: ISO from ClinVar PMID:25741868
- Cdkn2a: ISO from ClinVar PMID:10070944
- Scn10a: ISO from ClinVar PMID:28492532
- Fbn1: ISO from ClinVar PMID:10874320
- Stra6: ISO from ClinVar PMID:19839040
- Mecp2: ISO from ClinVar PMID:10508514
- Bap1: ISO from ClinVar PMID:25741868
- Gars1: ISO from ClinVar PMID:28492532
- Pfkm: ISO from ClinVar PMID:25741868
- Map2k2: ISO from ClinVar PMID:16439621
- Scn9a (sodium voltage-gated channel alpha subunit 9): ISO from ClinVar PMID:28492532
- Slc2a10: ISO from ClinVar PMID:16550171
- Cdh1: ISO from ClinVar PMID:25186627
- Ebf3: ISO from ClinVar PMID:25741868
- Runx1 (RUNX family transcription factor 1): ISO from ClinVar PMID:23753029
- Dnajc17: ISO from ClinVar PMID:28492532
- Tubb3: ISO from ClinVar PMID:25741868
- Pole: ISO from ClinVar PMID:24033266
- Aire: ISO from ClinVar PMID:18682433
- Ccdc78: ISO from ClinVar PMID:25741868
- Prph2: ISO from ClinVar PMID:11139241
- Flna: ISO from ClinVar PMID:16299064
- Pnpo: ISO from ClinVar PMID:17216302
- Rasgrf1: ISO from CTD PMID:23396134
- Slx4: ISO from ClinVar PMID:21240277
- Magel2 (MAGE family member L2): ISO from ClinVar PMID:25473036
- Myh6: ISO from ClinVar PMID:28492532
- Slc6a8: ISO from ClinVar PMID:25741868
- Zfp532: ISO from ClinVar PMID:25741868
- Gpsm2: ISO from ClinVar PMID:22578326
- Col5a1: ISO from ClinVar PMID:19344236
- Rnaseh2a: ISO from ClinVar PMID:25741868
- Kansl1: ISO from ClinVar PMID:25741868
- Col1a2: ISO from ClinVar PMID:11288717
- Gatad2b: ISO from ClinVar PMID:25741868
- Dsg2: ISO from ClinVar PMID:23861362
- Wdr45: ISO from ClinVar PMID:23176820
- Ryr1: ISO from ClinVar PMID:11873057
- Bbs7: ISO from ClinVar PMID:28492532
- Braf (B-Raf proto-oncogene, serine/threonine kinase): ISO from ClinVar PMID:17704260
- Rad51: ISO from ClinVar PMID:25741868
- Rtn2 (reticulon 2): ISO from ClinVar PMID:25741868
- Ush2a: ISO from ClinVar PMID:10729113
- Acadm: ISO from ClinVar PMID:11346377
- Sgsh: ISO from ClinVar PMID:25741868
- Tcf12: ISO from ClinVar PMID:23354436
- Dennd5b: ISO from ClinVar PMID:25741868
- Cacna1h: ISO from ClinVar PMID:25741868
- Fh: ISO from ClinVar PMID:11865300
- Ggcx: ISO from ClinVar PMID:18800149
- Mc4r: ISO from ClinVar PMID:18559663
- Pms2: ISO from ClinVar PMID:25741868
- Arhgef9: ISO from ClinVar PMID:28492532
- Gaa: ISO from ClinVar PMID:18414213
- Acad8: ISO from ClinVar PMID:17304052
- Parl: ISO PMID:18846214
- Etfdh: ISO from ClinVar PMID:16510302
- Ctnna1: ISO from ClinVar PMID:28492532
- Acd: ISO from ClinVar PMID:28492532
- Apc (APC regulator of WNT signaling pathway): ISO from ClinVar PMID:25741868
- Pten (phosphatase and tensin homolog): ISO from ClinVar PMID:25741868
- Slc25a46: ISO from ClinVar PMID:25741868
- Cpt2: ISO from ClinVar PMID:10090476
- Dvl1: ISO from ClinVar PMID:25741868
- Rrm2b: ISO from ClinVar PMID:18504129
- Polg: ISO from ClinVar PMID:15477547
- Dnajb6: ISO from ClinVar PMID:25741868
- Gucy2e: ISO from ClinVar PMID:10951519
- Dyrk1a: ISO from ClinVar PMID:25741868
- Dscaml1: ISO from ClinVar PMID:28492532
- Asxl3: ISO from ClinVar PMID:25741868
- Clcn4: ISO from ClinVar PMID:28492532
- Brca2: ISO from ClinVar PMID:10882858
- Msh2: ISO from ClinVar PMID:25741868
- Hace1: ISO from ClinVar PMID:26424145
- Mlycd: ISO from ClinVar PMID:28492532
- Lmbrd1: ISO from ClinVar PMID:25047945
- Tapt1: ISO from ClinVar PMID:28492532
- Tbl1xr1: ISO from ClinVar PMID:26769062
- Eno3: ISO from ClinVar PMID:25741868
- Bptf: ISO from ClinVar PMID:28942966
- Spg11: ISO from ClinVar PMID:18079167
- Mtor: ISO from ClinVar PMID:25741868
- Lmna: ISO from ClinVar PMID:10908904
- Nod2: ISO from ClinVar PMID:11385576
- Trpv4: ISO from ClinVar PMID:15152081
- Scn5a: ISO from ClinVar PMID:12106943
- Lrp5: ISO from ClinVar PMID:17576681
- Ppp2r5d: ISO from ClinVar PMID:25741868
- Chd2: ISO from ClinVar PMID:25384982
- Stat1: ISO from ClinVar PMID:28492532
- Vps13b: ISO from ClinVar PMID:28492532
- Mpv17: ISO from ClinVar PMID:23714749
- Brca1 (BRCA1, DNA repair associated): ISO from ClinVar PMID:28492532
- Col4a1 (collagen type IV alpha 1 chain): ISO from ClinVar PMID:17078022
- P3h1 (prolyl 3-hydroxylase 1): ISO from ClinVar PMID:25741868
- Szt2: ISO from ClinVar PMID:28492532
- Tra2b: ISO from ClinVar PMID:25741868
- Lama1: ISO from ClinVar PMID:25105227
- Smarca4: ISO from ClinVar PMID:25741868
- Dmd: ISO from ClinVar PMID:25741868
- Dnmt1: ISO from ClinVar PMID:28492532
- Atp7a (ATPase copper transporting alpha): ISO from ClinVar PMID:28492532
- Kcnq5: ISO from CTD PMID:23396134
- Zfp469: ISO from ClinVar PMID:25741868
- Nsd2: ISO from ClinVar PMID:25741868
- Nlrp3: ISO from ClinVar PMID:11687797
- Msh3: ISO from ClinVar PMID:25741868
- Dsp: ISO from ClinVar PMID:25741868
- Duox2: ISO from ClinVar PMID:25741868
- Npr2: ISO from ClinVar PMID:28492532
- Ghsr: ISO from ClinVar PMID:14715843
- Chd7: ISO from ClinVar PMID:16155193
- Col9a1 (collagen type IX alpha 1 chain): ISO from CTD PMID:16909383; ISO from ClinVar PMID:25741868
- Prx: ISO from ClinVar PMID:28492532
- Pura: ISO from ClinVar PMID:25741868
- Abca4: ISO from ClinVar PMID:10090887
- Nthl1 (nth-like DNA glycosylase 1): ISO from ClinVar PMID:25741868
- Gls: ISO from ClinVar PMID:25741868
- Cplane1: ISO from ClinVar PMID:25741868
- mt-Nd1: ISO from ClinVar PMID:25741868
- Prss56: ISO from CTD PMID:23396134
- Col6a1: ISO from ClinVar PMID:25741868
- Notch1: ISO from ClinVar PMID:28492532
- Col4a5: ISO from ClinVar PMID:11223851
- Gria3: ISO from ClinVar PMID:20716669
- Tmem127 (transmembrane protein 127): ISO from ClinVar PMID:20154675
- Cog4: ISO from ClinVar PMID:19494034
- Ntrk1: ISO from ClinVar PMID:25741868
- Gpr179: ISO from ClinVar PMID:22325361
- Zbtb20: ISO from ClinVar PMID:25741868
- Poglut1: ISO from ClinVar PMID:28492532
- Kmt2a: ISO from ClinVar PMID:25741868
- Adora2a: ISS from MouseDO
- Stxbp1: ISO from ClinVar PMID:19557857
- Col7a1: ISO from ClinVar PMID:28492532
- Ears2: ISO from ClinVar PMID:22492562
- Col3a1: ISO from ClinVar PMID:17576681
- Ift74: ISO from ClinVar PMID:28492532
- Atp8a2: ISO from ClinVar PMID:25741868
- Tnfrsf13b: ISO from ClinVar PMID:16007086
- Atrx: ISO from ClinVar PMID:10995512
- Wwox: ISO from ClinVar PMID:28492532
- Palb2: ISO from ClinVar PMID:17200668
- Ddx3x: ISO from ClinVar PMID:25741868
- Clcn1: ISO from ClinVar PMID:10430417
- Kcnh2: ISO from ClinVar PMID:10973849
- Iqce: ISO from ClinVar PMID:25741868
- Rps20: ISO from ClinVar PMID:17576681
- Bmp2: ISO from CTD PMID:23396134
- Slc29a3: ISO from ClinVar PMID:18940313
- Chrnb2: ISO from ClinVar PMID:26467025
- Fra10ac1: ISO from ClinVar PMID:25741868
- Mpz: ISO from ClinVar PMID:14711881
- Pik3cd: ISO from ClinVar PMID:28492532
- Igf1: susceptibility, ISO PMID:20435602; ISO PMID:22332214; ISO PMID:22509095
- Nf1: ISO from ClinVar PMID:10678181
- Myh3: ISO from ClinVar PMID:25741868
- Aldh18a1: ISO from ClinVar PMID:28492532
- Ltbp2: ISO from ClinVar PMID:28492532
- Alms1: ISO from ClinVar PMID:25741868
- Lonp1: ISO from ClinVar PMID:28492532
- Psmd12: ISO from ClinVar PMID:25741868
- Cr2: ISO from ClinVar PMID:28492532
- Tert: ISO from ClinVar PMID:28492532
- Tulp1: ISO from ClinVar PMID:25741868
- Klhl40: ISO from ClinVar PMID:25741868
- Bche (butyrylcholinesterase): ISO from ClinVar PMID:10446378
- Irx5: ISO from CTD PMID:22581230
- Gck: ISO from ClinVar PMID:27269892
- Lzts1: ISO from ClinVar PMID:28492532
- Pycr1: ISO from ClinVar PMID:25741868
- Gfer: ISO from ClinVar PMID:25741868
- Itgam: ISO from ClinVar PMID:25741868
- Col11a1: ISO from ClinVar PMID:25741868
- Scn4a: ISO from ClinVar PMID:1310898
- Kmt2b: ISO from ClinVar PMID:25741868
- Alk: ISO from ClinVar PMID:25741868
- Tmpo (thymopoietin): ISO from ClinVar PMID:28492532
- Ehmt1: ISO from ClinVar PMID:16826528
- Gjd2: ISO from CTD PMID:23396134
- Pold1: ISO from ClinVar PMID:23528559
- Eda: ISO from ClinVar PMID:16583127
- Bmp4: ISO from ClinVar PMID:25741868
- Ep300: ISO from ClinVar PMID:28492532
- Ankzf1: ISO from ClinVar PMID:28492532
- Lama2 (laminin subunit alpha 2): ISO from CTD PMID:23396134; ISO from ClinVar PMID:25741868 | susceptibility, ISO PMID:27611182
- Phip: ISO from ClinVar PMID:25741868
- Ung: ISO from ClinVar PMID:17029639
- P3h2: ISO from ClinVar PMID:25741868
- Cav1: ISO from ClinVar PMID:25741868
- Oca2: ISO from ClinVar PMID:10671067
- Fermt1: ISO from ClinVar PMID:28492532
- Kcnb1: ISO from ClinVar PMID:25741868
- Sema5a: ISO from ClinVar PMID:25741868
- Itgb2: ISO from ClinVar PMID:28492532
- Ptch2: ISO from ClinVar PMID:28492532
- Cdh23: ISO from ClinVar PMID:28492532
- Spink1: ISO from ClinVar PMID:10691414
- Abcc9 (ATP binding cassette subfamily C member 9): ISO from ClinVar PMID:22608503
- Ildr1: ISO from ClinVar PMID:24033266
- Scn11a: ISO from ClinVar PMID:25741868
- Tnfrsf4: ISO from ClinVar PMID:28492532
- Pah: ISO from ClinVar PMID:11486900
- Col2a1: ISO from ClinVar PMID:16752401; ISO from CTD PMID:17653045; ISO PMID:17653045 | susceptibility, ISO PMID:18276201
- Prdm16: ISO from ClinVar PMID:25741868
- Diaph1: ISO from ClinVar PMID:28492532
- Tp63: ISO from ClinVar PMID:10535733
- Gria4: ISO from CTD PMID:23396134
- Tcf4: ISO from ClinVar PMID:25741868
- Cdk13: ISO from ClinVar PMID:25741868
- Sptlc2: ISO from ClinVar PMID:25741868
- Mmp2: ISO PMID:20484597
- Agl: ISO from ClinVar PMID:12442284
- Prkar1a: ISO from ClinVar PMID:11115848
- Kcna2: ISO from ClinVar PMID:25741868
- Scn2a: ISO from ClinVar PMID:18414213
- Rad50: ISO from ClinVar PMID:25741868
- Wac (WW domain containing adaptor with coiled-coil): ISO from ClinVar PMID:25741868
- Pnpt1: ISO from ClinVar PMID:24088041
- Def6: ISO from ClinVar PMID:28492532
- Cacna2d4: ISO from ClinVar PMID:28492532
- Fn1: ISO from ClinVar PMID:25741868
- Dync2i1: ISO from ClinVar PMID:25741868
- Gata2: ISO from ClinVar PMID:21892162
- Gjb6: ISO from ClinVar PMID:18717672
- Mutyh: ISO from ClinVar PMID:11818965
- Slc2a1: ISO from ClinVar PMID:21555602
- Kcnq3: ISO from ClinVar PMID:28492532
- Gabra1: ISO from ClinVar PMID:28492532
- Kcnq2: ISO from ClinVar PMID:17576681
- Adnp: ISO from ClinVar PMID:25741868
- Col9a3: ISO from ClinVar PMID:25741868
- Cebpa: ISO from ClinVar PMID:19731081
- Yars2: ISO from ClinVar PMID:25741868
- Mme: ISO from ClinVar PMID:25741868
- Btd: ISO from ClinVar PMID:10206677
- Tgfbr2: ISO from ClinVar PMID:21270064
- Whrn: ISO from ClinVar PMID:21569298
- Ryr3: ISO from ClinVar PMID:28492532
- Atm: ISO from ClinVar PMID:17344846
- Sos1: ISO from ClinVar PMID:17143285
- Ddc: ISO from ClinVar PMID:25001633
- Mpo: ISO from ClinVar PMID:15108282
- Faslg: ISO from ClinVar PMID:28492532
- Atp2a1: ISO from ClinVar PMID:28492532
- Capn3: ISO from ClinVar PMID:14981715
- Clpb (ClpB family mitochondrial disaggregase): ISO from ClinVar PMID:25597511
- Bicd2: ISO from ClinVar PMID:23664116
- Col4a4: ISO from ClinVar PMID:12028435
- Tnc: ISO from ClinVar PMID:25741868
- Aip: ISO from ClinVar PMID:28492532
- Xrcc4: ISO from ClinVar PMID:25741868
- Mitf (melanocyte inducing transcription factor): ISO from ClinVar PMID:10578055
- Huwe1: ISO from ClinVar PMID:25741868
- Dpf2: ISO from ClinVar PMID:25741868
- Il12rb2: ISO from ClinVar PMID:25741868
- Itpa: ISO from ClinVar PMID:26224535
- Mfap5: ISO from ClinVar PMID:28492532
- Ttn: ISO from ClinVar PMID:22335739
- Cacna1c: ISO from ClinVar PMID:23861362
- mt-Co1: ISO from ClinVar PMID:15647368
- Ano5: ISO from ClinVar PMID:21186264
- Pnkp: ISO from ClinVar PMID:17576681
- Elp1: ISO from ClinVar PMID:28492532
- Gfm2: ISO from ClinVar PMID:28492532
- Polr3b: ISO from ClinVar PMID:22036172
- Kdm5c (lysine demethylase 5C): ISO from ClinVar PMID:25741868
- Traf7: ISO from ClinVar PMID:25741868
- Man2b1: ISO from ClinVar PMID:28492532
- Adgrv1: ISO from ClinVar PMID:24033266
- Mrpl3: ISO from ClinVar PMID:28492532
- Abcb4: ISO from ClinVar PMID:17726488
- Septin9: ISO from ClinVar PMID:16186812
- Atp7b: ISO from ClinVar PMID:18373411
- Crat: ISO from ClinVar PMID:28492532
- Msl3: ISO from ClinVar PMID:25741868
- Tnxb: ISO from ClinVar PMID:25741868
- Cyp21a1 (cytochrome P450, family 21, subfamily a, polypeptide 1): ISO from ClinVar PMID:12213891
- Suclg2: ISO from ClinVar PMID:28492532
- Cemip2: ISO from ClinVar PMID:25741868
- Mlh1: ISO from ClinVar PMID:25741868
- Ndufaf6: ISO from ClinVar PMID:28492532
- Gnao1: ISO from ClinVar PMID:25741868
- Col1a1: ISO from ClinVar PMID:16786509; ISO PMID:22690110
- Fscn2: ISO from ClinVar PMID:28492532
- Notch3: ISO from ClinVar PMID:11102981
- Trps1 (transcriptional repressor GATA binding 1): ISO from ClinVar PMID:11112658
- Gdi1: ISO from ClinVar PMID:25741868
- Arsa: ISO from ClinVar PMID:15026521
- Slc22a5 (solute carrier family 22 member 5): ISO from ClinVar PMID:15714519
- Brip1: ISO from ClinVar PMID:16280053
- Vrk1: ISO from ClinVar PMID:18414213
- Rapsn (receptor-associated protein of the synapse): ISO from ClinVar PMID:12651869
- Ext2: ISO from ClinVar PMID:25741868
- Six6: ISO from CTD PMID:23396134
- Col11a2: ISO from ClinVar PMID:15922184
- Ctsc: ISO from ClinVar PMID:28492532
- Dicer1 (dicer 1 ribonuclease III): ISO from ClinVar PMID:28492532
- Dst: ISO from ClinVar PMID:25741868
- Recql: ISO from ClinVar PMID:28492532
- Zbtb10: ISO from ClinVar PMID:25741868
- Tgfbr1: ISO from ClinVar PMID:16596670
- Smad3: ISO from ClinVar PMID:25741868
- Spata7: ISO from ClinVar PMID:25741868
- Cacna1a: ISO from ClinVar PMID:25741868
- Col9a2: ISO from ClinVar PMID:28492532
- Fbn2: ISO from ClinVar PMID:24033266
- Ndufaf7: ISO from ClinVar PMID:25741868
- Arid1b: ISO from ClinVar PMID:17576681
- Arsl: ISO from ClinVar PMID:17576681
- Myo7a: ISO from ClinVar PMID:18181211
- Rb1: ISO from ClinVar PMID:25741868
- Flvcr1: ISO from ClinVar PMID:21070897
- Col12a1: ISO from ClinVar PMID:16199547
- Tsc2 (TSC complex subunit 2): ISO from ClinVar PMID:25741868
- Fpr1: ISO from ClinVar PMID:28492532
- Naa10: ISO from ClinVar PMID:25741868
- Unc80: ISO from ClinVar PMID:26545877
- Tubb4a: ISO from ClinVar PMID:24526230
- Adamts18: ISO from ClinVar PMID:25741868
- Cyp1b1: ISO from ClinVar PMID:10655546
- Med12: ISO from ClinVar PMID:25741868
- Mylk: ISO from ClinVar PMID:25741868
- Vdr: susceptibility, ISO PMID:21897619
- Chek2: ISO from ClinVar PMID:10617473
- Cyp11b3: ISO from ClinVar PMID:10965212
- Smarcal1: ISO from ClinVar PMID:25741868
- Fancg: ISO from ClinVar PMID:25741868
- Mrtfa: ISO from ClinVar PMID:28492532
- Rims1: ISO from ClinVar PMID:28492532
- Mpdz: ISO from ClinVar PMID:28492532
- Blm: ISO from ClinVar PMID:25741868
- Nlrp12: ISO from ClinVar PMID:28492532
- Hbb-b1: ISO from ClinVar PMID:11830454
- Rhag: ISO from ClinVar PMID:10467273
- Mccc2: ISO from ClinVar PMID:25741868
- Mefv: ISO from ClinVar PMID:10090880
- Glra2: ISO from ClinVar PMID:25741868
- mt-Atp6: ISO from ClinVar PMID:25741868
- Chd3: ISO from ClinVar PMID:25741868
- Dock7: ISO from ClinVar PMID:17576681
- Ryr2: ISO from ClinVar PMID:12459180
- Rint1: ISO from ClinVar PMID:28492532
- Adamts2: ISO from ClinVar PMID:28492532
- Irf2bpl: ISO from ClinVar PMID:25741868
- Rdh5: ISO from CTD PMID:23396134
- Opa3: ISO from ClinVar PMID:25741868
- Gabrb3 (gamma-aminobutyric acid type A receptor subunit beta 3): ISO from ClinVar PMID:28492532
- Lrp2: ISO from ClinVar PMID:25741868
- Setd5 (SET domain containing 5): ISO from ClinVar PMID:25741868
- Sdha: ISO from ClinVar PMID:28492532
- Slc39a13: ISO from ClinVar PMID:25741868
- Card11: ISO from ClinVar PMID:17576681
- B3galnt2 (beta-1,3-N-acetylgalactosaminyltransferase 2): ISO from ClinVar PMID:28492532
- Gphn: ISO from ClinVar PMID:28492532
- Il1rapl1: ISO from ClinVar PMID:25741868
- Pak1: ISO from ClinVar PMID:25741868
- Pitrm1: ISO from ClinVar PMID:25741868
- Rlim (ring finger protein, LIM domain interacting): ISO from ClinVar PMID:25741868
- Dysf: ISO from ClinVar PMID:17698709
- Pomt2: ISO from ClinVar PMID:28492532
- Pnpla6: ISO from ClinVar PMID:25741868
- Hivep2: ISO from ClinVar PMID:12527760
- Col17a1: ISO from ClinVar PMID:16199547
- Dync1h1 (dynein cytoplasmic 1 heavy chain 1): ISO from ClinVar PMID:23603762
- Cacna1g (calcium voltage-gated channel subunit alpha1 G): ISO from ClinVar PMID:25741868
- Serpina1: ISO from ClinVar PMID:10194472
- Efemp1: ISO from ClinVar PMID:28492532
- Plcg2: ISO from ClinVar PMID:25741868
- Tyr: ISO from ClinVar PMID:13680365
- Bard1 (BRCA1 associated RING domain 1): ISO from ClinVar PMID:25741868
- Rpgrip1l: ISO from ClinVar PMID:28492532

Genes annotated directly: ISO from ClinVar (56):
Camta1, Atp2b1, Tmlhe, Oxa1l, Ube2a, Macf1, Tcf20, Ankrd11, Myh15, Pc, Crebbp, Hnrnpu, Scaf1, Gabra6, Ctcf, Hspb1, Triobp, Syne4, Ank2, Hcfc1, Pigl, Scaper, Kat6a, Nsun2, Pnpla3,
Ophn1, Matr3, Ltbp4, Topors, Slc6a2, Eef2, Efcab5, Zic1, Pax6, Grin2a, Adamts17, Cnot1, Tanc2, Lins1, mt-Cytb, Slc6a1, Kcna1, Ctnnb1, B4galnt1, Rps23, Kdm1a, Lrpprc, Sirt5, Mfn1, Usp9x,
Utrn, Ddhd1, mt-Nd4, Ash1l, Chd1, Csnk2b

Shown not to apply (2):
- Hgf : no association, ISO PMID:19060265
- Igf1 : no association, ISO PMID:21976954

Further genes annotated to more specific terms (109):
Slc24a1, Cacna1f csnb, Sema3c, LOC100910814, Rbp3, Nlrp9, Aebp1, Pgap1, Lrp6, Grk1, Trpv3, Rpl4, Grm6, Zfp536, Gzf1, Vcan, Neil2, Slc28a1, Lama5, Bckdk, Arr3, Prpf38b, Gnb3, Pkd1, Trpm1,
Dut, Lrpap1, Slc39a5, Ptprz1, Pde6b, Mcl1, Zfp644, Rlbp1, Elavl4, Rims2, Zfp692, Cacna1f, Tgfb3, Il36b, Hmx2, Nfkb1, Spag1, Paxbp1, Bbs12, Eml6, Ankmy2, Nyx, Loxl3, Ina, Foxg1,
Gna14, Stac2, Poc5, Egflam, Aloxe3, Lrit3, Lgmn, Trip12, Lrp1b, Pola1, Syt1, Fhip1a, Slc35e2b, Anapc1, Aspm, Gnat1, Kmt2e, Rho, Pigt, Sntg2, Slc6a19, Rabepk, Cabp4, Zc3h13, Wdr19,
Pygm, Sipa1l2, Primpol, Aipl1, Itga2, Zfp446, Aldh1l1, Rpe65, Sag, Prkaa2, Cep78, St14, Flii, Nrcam, Cnp, Slc25a25, Ralgapb, Ciao3, Limk1, Pak3, Rpgr, Atat1, RT1-Bb, Slitrk6, Pgs1,
Ablim2, Hsd17b14, Fuca2, Grb7, Abca1, Cd109, Cpsf1, P4ha2, Epha8
